# Syndactyly MP:0000564

Organism: Mus musculus
Source: Enrichr library MGI Mammalian Phenotype Level 4 2024
Set type: genes associated with a phenotype
Resource: http://www.informatics.jax.org/

Genes (98):
- Dbn1 (drebrin 1)
- Haao (3-hydroxyanthranilate 3,4-dioxygenase)
- Rfng (RFNG O-fucosylpeptide 3-beta-N-acetylglucosaminyltransferase)
- Ufsp2 (UFM1-specific peptidase 2)
- En1 (engrailed 1)
- Sfn (stratifin)
- Fgf8 (fibroblast growth factor 8)
- Cwc22 (CWC22 spliceosome-associated protein)
- Ubr2 (ubiquitin protein ligase E3 component n-recognin 2)
- Porcn (porcupine O-acyltransferase)
- Lmbr1 (limb region 1)
- Pcnt (pericentrin (kendrin))
- Irf6 (interferon regulatory factor 6)
- Pax1 (paired box 1)
- Dync2h1 (dynein cytoplasmic 2 heavy chain 1)
- Tcf7 (transcription factor 7, T cell specific)
- Cyp51 (cytochrome P450, family 51)
- Gja1 (gap junction protein, alpha 1)
- Col1a1 (collagen, type I, alpha 1)
- Snai2 (snail family zinc finger 2)
- Zc3h11a (zinc finger CCCH type containing 11A)
- Tmem132a (transmembrane protein 132A)
- Asph (aspartate-beta-hydroxylase)
- Dad1 (defender against cell death 1)
- Xpo1 (exportin 1)
- Pcgf3 (polycomb group ring finger 3)
- Dlx6 (distal-less homeobox 6)
- Tbr1 (T-box brain transcription factor 1)
- Nxn (nucleoredoxin)
- Dlx5 (distal-less homeobox 5)
- Wdr11 (WD repeat domain 11)
- Gli3 (GLI-Kruppel family member GLI3)
- Hoxd13 (homeobox D13)
- Grem1 (gremlin 1, DAN family BMP antagonist)
- Crim1 (cysteine rich transmembrane BMP regulator 1)
- Fmn1 (formin 1)
- Adamts20 (ADAM metallopeptidase with thrombospondin type 1 motif 20)
- Frem2 (Fras1 related extracellular matrix protein 2)
- Fgfr2 (fibroblast growth factor receptor 2)
- Dkk1 (dickkopf WNT signaling pathway inhibitor 1)
- Adamts5 (ADAM metallopeptidase with thrombospondin type 1 motif 5)
- Gabpa (GA repeat binding protein, alpha)
- Dnm1 (dynamin 1)
- Rbbp4 (retinoblastoma binding protein 4, chromatin remodeling factor)
- Hoxa13 (homeobox A13)
- Gas1 (growth arrest specific 1)
- Grhl2 (grainyhead like transcription factor 2)
- Rnf10 (ring finger protein 10)
- Lbr (lamin B receptor)
- Rbm22 (RNA binding motif protein 22)
- Rdh10 (retinol dehydrogenase 10 (all-trans))
- Pcdh18 (protocadherin 18)
- Cnnm2 (cyclin M2)
- Zeb1 (zinc finger E-box binding homeobox 1)
- Grip1 (glutamate receptor interacting protein 1)
- Sc5d (sterol-C5-desaturase)
- Xpo5 (exportin 5)
- Fras1 (Fraser extracellular matrix complex subunit 1)
- Myo10 (myosin X)
- Lama5 (laminin, alpha 5)
- Actg1 (actin, gamma, cytoplasmic 1)
- Fbn2 (fibrillin 2)
- B3glct (beta-3-glucosyltransferase)
- Sall1 (spalt like transcription factor 1)
- Shh (sonic hedgehog signaling molecule)
- Chuk (conserved helix-loop-helix ubiquitous kinase)
- Pccb (propionyl Coenzyme A carboxylase, beta polypeptide)
- Rspo2 (R-spondin 2)
- Dhcr7 (7-dehydrocholesterol reductase)
- Lgi4 (leucine-rich repeat LGI family, member 4)
- Scx (scleraxis scleraxis bHLH transcription factor)
- Bhlha9 (basic helix-loop-helix family, member a9)
- Fgfr1 (fibroblast growth factor receptor 1)
- Isyna1 (myo-inositol 1-phosphate synthase A1)
- Mbd6 (methyl-CpG binding domain protein 6)
- Nalcn (sodium leak channel, non-selective)
- Kif7 (kinesin family member 7)
- Zc3h4 (zinc finger CCCH-type containing 4)
- Jag2 (jagged 2)
- Fuz (fuzzy planar cell polarity protein)
- Ptch1 (patched 1)
- Krt14 (keratin 14)
- Pcsk5 (proprotein convertase subtilisin/kexin type 5)
- Tctn1 (tectonic family member 1)
- Snx3 (sorting nexin 3)
- Smoc1 (SPARC related modular calcium binding 1)
- Nos3 (nitric oxide synthase 3, endothelial cell)
- Myb (Myb proto-oncogene, transcription factor)
- Wnt5a (WNT family member 5A)
- Frem1 (Fras1 related extracellular matrix protein 1)
- Cep97 (centrosomal protein 97)
- Nubp1 (nucleotide binding protein 1)
- Sp6 (trans-acting transcription factor 6)
- Lrp4 (low density lipoprotein receptor-related protein 4)
- Gjb3 (gap junction protein, beta 3)
- Dlg5 (discs large MAGUK scaffold protein 5)
- Apbb2 (amyloid beta precursor protein binding family B member 2)
- Sfrp2 (secreted frizzled-related protein 2)
